mismatched
Homo sapiens, Harmonizome dataset GeneRIF Biological Term Annotations

Set type: biological term
Association: gene-biological term associations from literature-supported statements describing functions of genes
Measurement: association by literature curation

Genes (18):
- APEX1 (apurinic/apyrimidinic endodeoxyribonuclease 1)
- HLA-B (major histocompatibility complex, class I, B)
- HLA-A (major histocompatibility complex, class I, A)
- P2RX7 (purinergic receptor P2X 7)
- MSH6 (mutS homolog 6)
- IL10 (interleukin 10)
- MLH1 (mutL homolog 1)
- IL4 (interleukin 4)
- CCR7 (C-C motif chemokine receptor 7)
- ARHGAP45 (Rho GTPase activating protein 45)
- XRCC4 (X-ray repair cross complementing 4)
- POLQ (DNA polymerase theta)
- DDX3Y (DEAD-box helicase 3 Y-linked)
- NHEJ1 (non-homologous end joining factor 1)
- BRAF (B-Raf proto-oncogene, serine/threonine kinase)
- POLL (DNA polymerase lambda)
- HLA-C (major histocompatibility complex, class I, C)
- POLK (DNA polymerase kappa)
